Organism: Mus musculus
Source: Enrichr library MGI Mammalian Phenotype Level 4 2024
Set type: genes associated with a phenotype
Resource: http://www.informatics.jax.org/

Genes (16):
Slc25a20 Atp11a Slit3 Nprl3 Exoc3l2 Crim1 Apob Psph Myh10 Slc5a7 Sh3pxd2a Traf6 Zmynd11 Pth1r Shroom3 Nxn

Gene set: Herniated Liver MP:0010912
